Organism: Mus musculus
Source: miEAA, GO Annotations indirect mature

microRNAs (15):
- mmu-miR-17-5p
- mmu-miR-362-5p
- mmu-miR-466d-5p
- mmu-miR-466h-5p
- mmu-miR-466i-5p
- mmu-miR-466j
- mmu-miR-466k
- mmu-miR-466l-5p
- mmu-miR-466m-5p
- mmu-miR-466n-5p
- mmu-miR-669m-5p
- mmu-miR-692
- mmu-miR-694
- mmu-miR-764-5p
- mmu-miR-9-5p

microRNA set: fatty acid elongase complex (GO:0009923)
